Relations of Homo sapiens IL23A in curated interaction databases, through Pathway Commons

IL23A interacts with ELF2 (IntAct) [PMID 33179750]; ELF3 (IntAct) [PMID 33179750]; ELK1 (IntAct) [PMID 33179750]; ELK4 (IntAct) [PMID 33179750]; ERF (IntAct) [PMID 33179750]; ETV1 (IntAct) [PMID 33179750]; ETV7 (IntAct) [PMID 33179750]; GABPA (IntAct) [PMID 33179750]; GCM1 (IntAct) [PMID 33179750]; GLIS2 (IntAct) [PMID 33179750]; HERPUD1 (BioGRID) [PMID 20054003]; HOXA6 (IntAct) [PMID 33179750]; IFFO1 (IntAct/BioGRID) [PMID 26186194, 28514442, 33961781]; IL12B (IntAct/BioGRID) [PMID 11114383, 18680750, 29997244]; IL12RB1 (IntAct/BioGRID/HPRD) [PMID 11114383, 12023369]; IL23R (IntAct/BioGRID/HPRD) [PMID 12023369]; KLF15 (IntAct) [PMID 33179750]; KLF17 (IntAct) [PMID 33179750]; KLF3 (IntAct) [PMID 33179750]; KLF4 (IntAct) [PMID 33179750]; MAZ (IntAct) [PMID 33179750]; MYF6 (IntAct) [PMID 33179750]; PEX19 (IntAct/BioGRID) [PMID 25416956, 32296183]; RNF41 (IntAct/BioGRID) [PMID 26186194, 28514442, 33961781]; SNAI1 (IntAct) [PMID 33179750].
IL23A interacts with SOX11 (IntAct) [PMID 33179750]; SP4 (IntAct) [PMID 33179750]; SPIB (IntAct) [PMID 33179750]; WT1 (IntAct) [PMID 33179750]; ZIC1 (IntAct) [PMID 33179750]; ZIC3 (IntAct) [PMID 33179750]; ZNF281 (IntAct) [PMID 33179750].